Disease: spermatogenic failure 84
Species: Drosophila melanogaster
Database: Alliance of Genome Resources disease annotations
Description: A spermatogenic failure characterized by multiple morphologic abnormalities of the sperm flagella, resulting in severely reduced motility, that has material basis in homozygous or compound heterozygous mutation in the CFAP61 gene on chromosome 20p11.23.
Identifier: DOID:0070583
Synonyms: SPGF84
Parent terms: is a autosomal recessive disease; is a spermatogenic failure
Evidence codes: IEA electronic annotation

Associated genes (2):
- CG30275 (uncharacterized protein): implicated via orthology, IEA based on CFAP61 (Hsa)
- CG30268 (uncharacterized protein): implicated via orthology, IEA based on CFAP61 (Hsa)
